# PMC4391941-ppat.1004737.s013.pdf-3-RELA RELA

Organism: Homo sapiens
Source: Enrichr library Rummagene transcription factors
Set type: gene sets mined from supplementary tables of open-access papers
Resource: https://rummagene.com/

Genes (37):
- CITED1 (Cbp/p300 interacting transactivator with ED-rich tail 1)
- CITED2 (Cbp/p300 interacting transactivator with ED-rich tail 2)
- E2F1 (E2F transcription factor 1)
- EGR3 (early growth response 3)
- FOSL2 (FOS like 2, AP-1 transcription factor subunit)
- IRF1 (interferon regulatory factor 1)
- IRF7 (interferon regulatory factor 7)
- IRF8 (interferon regulatory factor 8)
- IRF9 (interferon regulatory factor 9)
- MAP3K1 (mitogen-activated protein kinase kinase kinase 1)
- NFKB1 (nuclear factor kappa B subunit 1)
- RARA (retinoic acid receptor alpha)
- RARB (retinoic acid receptor beta)
- RNF139 (ring finger protein 139)
- RXRG (retinoid X receptor gamma)
- SARM1 (sterile alpha and TIR motif containing 1)
- SMAD3 (SMAD family member 3)
- SOCS1 (suppressor of cytokine signaling 1)
- SOCS4 (suppressor of cytokine signaling 4)
- SOX11 (SRY-box transcription factor 11)
- SOX12 (SRY-box transcription factor 12)
- SOX15 (SRY-box transcription factor 15)
- SOX18 (SRY-box transcription factor 18)
- SOX2 (SRY-box transcription factor 2)
- SOX5 (SRY-box transcription factor 5)
- SOX6 (SRY-box transcription factor 6)
- SOX7 (SRY-box transcription factor 7)
- SOX8 (SRY-box transcription factor 8)
- SP4 (Sp4 transcription factor)
- SPIB (Spi-B transcription factor)
- STAT2 (signal transducer and activator of transcription 2)
- STAT3 (signal transducer and activator of transcription 3)
- STAT5A (signal transducer and activator of transcription 5A)
- STAT5B (signal transducer and activator of transcription 5B)
- TLR4 (toll like receptor 4)
- TLR8 (toll like receptor 8)
- TRAF6 (TNF receptor associated factor 6)

Study: PMC4391941
